Organism: Homo sapiens
Source: Probes & Drugs

Targets (6):
- CTDSP1 (CTD small phosphatase 1): biochemical pActivity 5.38
- KDM4E (lysine demethylase 4E): biochemical pActivity 4.6
- KMT2A (lysine methyltransferase 2A): biochemical pActivity 4.55
- MAPT (microtubule associated protein tau): biochemical pActivity 4.7
- MEN1 (menin 1): biochemical pActivity 4.55
- POLB (DNA polymerase beta): biochemical pActivity 5.15

Compound: PD230013
